germ plasm (GO:0060293)
Caenorhabditis elegans, WormEnrichr library Coexpression Predicted GO Cellular Component 2018

Set type: genes predicted for the term from their co-expression with genes already linked to it

Genes (169):
npp-9, dog-1, cas-2, M116.5, sep-1, nasp-2, spn-4, him-3, rrf-3, ppw-1, tbc-2, pgl-2, cye-1, sup-17, tdc-1, smc-6, aka-1, wee-1.3, ufd-3, F26F2.7, usip-1, ima-1, imb-3, vps-35, hira-1,
daf-18, spd-2, num-1, acs-4, usp28, cec-10, cpb-1, zyg-12, rnp-8, glp-1, dgtr-1, ntl-2.2, atx-3, wago-1, F44E7.4, T12C9.7, rde-3, mes-1, edc-3, F52B5.2, rpn-5, mre-11, hsr-9, klp-19, prg-1,
meg-1, F25G6.9, sdha-2, eif-2A, gls-1, orc-1, mrp-4, cdc-25.1, nish-1, meg-2, deps-1, zyg-9, mex-5, air-1, nfx-1, rpn-1, ythc-2, parp-1, gpd-1, wdr-5.3, mut-7, cdc-48.1, fsn-1, him-17, meg-4,
pole-1, mex-6, snpc-1.2, cyb-2.2, gld-1, npp-10, srgp-1, rtel-1, cyb-2.1, tdpt-1, kca-1, ifet-1, sart-3, rme-2, drp-1, oma-2, rpt-1, mcm-2, scc-1, dna-2, rpn-9, wrn-1, gpd-4, acly-2, gla-3,
hxk-1, rad-54.L, zim-3, gtbp-1, wdr-4, sumv-1, neg-1, mut-14, hop-1, rcor-1, zyg-11, gon-14, puf-5, par-4, ima-2, glh-2, ptc-1, plk-2, lex-1, psme-4, uba-1, car-1, T05H10.1, dab-1, tbp-1,
pos-1, plk-1, pold-1, tim-1, cgh-1, such-1, him-1, gld-4, hrde-1, rpn-2, ced-3, vha-7, glh-3, msh-2, tpxl-1, cpar-1, egg-5, puf-8, him-6, cdc-48.2, natc-1, cpb-3, abi-1, spd-5, hmg-12,
hpr-17, egg-4, pqn-59, rga-3, htp-3, efa-6, sel-5, nmy-2, clk-2, gld-3, mex-1, icp-1, rsa-2, exo-3, hcp-1, chl-1, lin-41, syp-4, cdt-2
